# positive regulation of protein K48-linked ubiquitination

Organism: Canis lupus familiaris
Source: Gene Ontology annotations
Aspect: biological process
Evidence codes: IEA electronic annotation

Any process that activates or increases the frequency, rate or extent of protein K48-linked ubiquitination.

Genes annotated directly (2):
- BIRC2 (baculoviral IAP repeat containing 2): involved in, IEA
- GABARAP (GABA type A receptor-associated protein): involved in, IEA

Identifier: GO:1902524
Synonyms: positive regulation of protein K48-linked polyubiquitination; up regulation of protein K48-linked polyubiquitination; up regulation of protein K48-linked ubiquitination; up-regulation of protein K48-linked polyubiquitination; up-regulation of protein K48-linked ubiquitination; upregulation of protein K48-linked polyubiquitination
Parent terms: is a regulation of protein K48-linked ubiquitination; is a positive regulation of protein polyubiquitination
Regulates: positively regulates protein K48-linked ubiquitination
